Organism: Homo sapiens
Source: DISEASES (Jensen lab), knowledge channel; confidence from 1 to 5

Genes annotated directly (2):
- SLC52A2 (solute carrier family 52 member 2): confidence 5, MedlinePlus
- SLC52A3 (solute carrier family 52 member 3): confidence 5, MedlinePlus

Term: Fazio-Londe disease
A progressive bulbar palsy that is characterized by motor, sensory and cranial neuronopathy and that has material basis in homozygous mutation in the C20ORF54 gene on chromosome 20p13.
Identifier: DOID:0080632
Synonyms: childhood progressive bulbar palsy; Fazio Londe syndrome; progressive bulbar palsy of childhood; riboflavin transporter deficiency neuronopathy
Parent terms: is a autosomal recessive disease; is a progressive bulbar palsy
